Organism: Homo sapiens
Source: Harmonizome dataset GO Molecular Function Annotations 2023
Set type: molecular function
Association: gene-molecular function associations from curated gene annotations
Measurement: association by literature curation

Genes (266):
ABCA4 ABCE1 AGAP1 AGAP11 AGAP2 AGAP3 AGAP4 AGAP5 AGAP6 AGAP7P AGAP9 ARF1 ARF4 ARF6 ARFRP1 ARHGDIB ARL1 ARL2 ARL8A ARL8B ATL1 ATL2 ATL3 BMS1 CDC42
DDX3X DIRAS1 DIRAS2 DIRAS3 DNAJC27 DNM1 DNM1L DNM2 DNM3 DRG1 DRG2 EEF1A1 EEF1A1P5 EEF1A2 EEF2 EFNA1 EFTUD2 ENTPD7 ERAS GBP1 GBP2 GBP3 GBP4 GBP5 GBP6
GBP7 GCH1 GEM GFM1 GFM2 GIMAP7 GNA11 GNA12 GNA13 GNA14 GNA15 GNAI1 GNAI2 GNAI3 GNAL GNAO1 GNAQ GNAS GNAT1 GNAT2 GNAT3 GNAZ GNB1 GNB2 GNB3
GNB5 GNG10 GNG11 GNG3 GNG5 GNG8 GNGT1 GNGT2 GNL1 GNL2 GPN1 GPN2 GPN3 GSPT1 GSPT2 GTPBP1 GTPBP10 GTPBP4 HBS1L HRAS IFT22 IFT27 IRGC IRGM KRAS
LRRK2 LSG1 MFN1 MFN2 MMAA MMUT MRAS MTG1 MTG2 MX1 MX2 NKIRAS1 NKIRAS2 NLRP10 NRAS NUGGC OPA1 RAB11A RAB11B RAB12 RAB13 RAB14 RAB17 RAB18 RAB19
RAB1A RAB1B RAB20 RAB21 RAB22A RAB23 RAB24 RAB25 RAB26 RAB27A RAB27B RAB28 RAB29 RAB2A RAB2B RAB31 RAB32 RAB33A RAB33B RAB35 RAB37 RAB38 RAB39A RAB39B RAB3A
RAB3B RAB3C RAB3D RAB40A RAB40AL RAB40B RAB40C RAB42 RAB43 RAB4A RAB4B RAB5A RAB5B RAB5C RAB6A RAB6B RAB6C RAB6D RAB7A RAB8A RAB8B RAB9A RABL2A RABL2B RABL3
RAC1 RAC2 RAC3 RALA RALB RAN RAP1A RAP1B RAP1BL RAP1GAP RAP2A RAP2B RAP2C RASA1 RASD2 RASL10A RASL12 RERG RGS1 RGS10 RGS11 RGS12 RGS13 RGS14 RGS16
RGS17 RGS18 RGS19 RGS2 RGS20 RGS21 RGS3 RGS4 RGS5 RGS6 RGS7 RGS8 RGS9 RHEBL1 RHEBP1 RHOA RHOB RHOBTB1 RHOBTB2 RHOC RHOD RHOF RHOG RHOH RHOJ
RHOQ RHOT1 RHOT2 RHOU RHOV RIT1 RIT2 RND1 RND2 RND3 RNF112 RRAGA RRAGB RRAGC RRAGD RRAS RRAS2 SAR1A SAR1B SEPTIN1 SEPTIN10 SEPTIN11 SEPTIN12 SEPTIN14 SEPTIN2
SEPTIN3 SEPTIN4 SEPTIN5 SEPTIN6 SEPTIN7 SEPTIN8 SEPTIN9 SRP54 SRPRA TBCC TMEM250 TPPP TRIM23 TSR1 TUBA1B ZNG1E

Set: GTPase activity
Catalysis of the reaction: GTP + H2O = GDP + phosphate. (Gene Ontology, GO_0003924)
Link: http://amigo.geneontology.org/amigo/term/GO:0003924
